# ZNF175 (zinc finger protein 175)

Organism: Homo sapiens
Source: DoRothEA, low-confidence levels D and E
Confidence scale: A (highest, curated) to E (lowest, predicted from motifs or co-expression)

Confidence D, positive mode of regulation (482):
CCDC162P, CMB9, RNU5B-1, TBC1D1, EEF2K, LRRFIP1, ARID5B, ZBTB20, TEX2, PRKCH, GNA12, SSUH2, LINC01173, NCOR2, NUDC, SARDH, ZMIZ1, RN7SL636P, NEK6, RHOF, TGIF1, LRMDA, BCAR1, TJP2, NFE2L2,
STAT3, VGLL4, RARA, NTMT1, SCARB1, CCDC12, SREBF1, SLC39A11, IL1R1, SYN3, NFIX, CLMN, RBFOX2, TLK1, VASP, HLCS, ERGIC1, ABCC1, ZNF608, ABTB2, WIPI1, SLC35F6, LRRC8D, VAV2, KALRN,
MYLK, LRP5, DLGAP1, SNTB1, ATP6V0A1, KIAA1671, LHFPL2, VMP1, KIAA0232, SREBF2-AS1, LINC00963, CTDSP1, LRBA, RAPGEF1, PPP3CA, TMEM245, TRAK1, MYH9, ARHGEF16, MEF2D, CPLX2, RAB27A, ZC3H4, PARN, NXN,
AC058791.1, SLC13A5, RREB1, GSN, FHAD1, CTSB, SH3PXD2A, CCDC57, MAP4K4, LINC00598, CORO1C, FLNB, LMNA, LDLR, ANKRD11, LPP, SNORC, MTR, ELL2, AHNAK, IGF2BP3, ST3GAL1, IRF2BP2, DIXDC1, AXIN2,
SPIRE2, PLEKHM3, COBLL1, ANP32B, CHD9, EHF, PLA2G6, LSM4, LINC01588, NOL4L, CLDN4, CFLAR, SQSTM1, RGS3, TACC3, SMOX, SPATA13, LINC01348, SULT2B1, MIDEAS, RAI1, CAPN2, BHLHE40, CAMK2N1, ASAP2,
ADGRV1, YAP1, NFYC, MXD1, XXYLT1, LINC01132, CDKN1A, ABHD12, SPRED2, MSI2, SERTAD2, AMPD3, ANXA4, FILIP1L, BCAR3, ABCC3, THADA, DLC1, FMNL2, PLB1, PRKCE, ZNRF3, TOM1, ELMO1, LINC01344,
SECTM1, AC079807.4, ETV5, PC, FAM13A, POR, NEDD9, ACTB, MLPH, CDK5RAP2, DAB2IP, NEDD4L, NCOA7, CIRBP, TPCN1, SMOC1, JMJD1C, FERMT2, GATAD2A, EEIG1, MARF1, RFFL, WWP2, NR1H3, KIFC3,
UBC, LITAF, SMAP2, FGL1, CLIC1, PVT1, ST6GAL1, ABCA4, TGFBR3, DAAM1, EHD1, AP4S1, NRP1, SPRY4-AS1, SLC38A2, ASPSCR1, SPATS2L, NT5C2, PCSK6, COLGALT2, DENND2B, ITPR2, HNMT, ECE1, SORBS2,
ARHGAP12, GDF15, SLC7A5, ATXN1, PSAT1, ANTXR2, LAMB1, NEAT1, SMAD7, TTC7A, SMAD3, NTF3, FOXP1, SDC2, SH3TC1, NCOA2, FOXN3, TBC1D8, UQCC1, RAPGEF5, TECTB, ITGB2, PTP4A2, UTRN, PIK3R1,
CEMIP2, BBC3, MYOM1, PPFIBP2, ITPR1, IGF1R, GAB2, ZMYND8, CMTM4, RCL1, CUEDC1, ARHGEF28, KSR1, BCOR, AC011288.2, PKDCC, ZDHHC14, CYTH1, PACSIN2, PIK3AP1, AHDC1, PCBP1, SLC44A1, FGGY, RAB11FIP4,
MXI1, TRAPPC9, BSG, CUX1, SPAG9, CDC42EP4, SAMD4A, FRY, ATF7IP2, RN7SL653P, PNKD, DUSP9, LINC, RFC1, ARHGEF2, MIR3692, SERPINA1, FNDC3B, RBCK1, RTN4, BCR, ELOCP28, PCK1, NFASC, TESC,
METAP1D, MICAL2, FAM117A, FGFR3, PDIK1L, RAB31, ZFP36L2, MRPS27, OSBPL10, PTPRK, MAP1LC3B, RHOBTB3, TNFAIP8, DNAJB12, ITGB5, NDUFAF6, ABLIM3, ALDH1A2, SOX6, KDM6B, NCOA4, LINC01354, LINC01121, SPTBN1, AHCY,
PTP4A1, SYNE1, PRPF31, LINC01485, WWC2, AOPEP, RERE, HDAC4, TACC2, SFXN5, TLE1, TGM2, CARD10, RP6, BMERB1, MVB12B, INPP5D, SORBS1, KDM4C, FOXO3, CBX4, SH3BP4, SUSD6, NDST1, SEPTIN9,
GPRC5C, RELN, ARHGAP26, LINC00607, ACSS3, PTK2B, OSBPL3, LRCH1, RASSF4, HJV, MED15, PTTG1IP, NR2F2, ERN1, CACNB4, MME, NDEL1, STARD10, SYNJ2, LAPTM5, MKNK2, FOXO1, RAD51B, LINC00511, ABALON,
RPGR, BAIAP2, ZNF217, LINC00880, CLEC16A, STIM1, DOCK5, TBC1D4, ERCC1, TNS3, PIP5K1B, CCDC85C, PDLIM5, EPAS1, CMIP, TFEB, ARHGAP35, MACF1, MTSS1, DUSP10, LINC01270, CLIP1, NFIL3, FAH, SLC22A23,
CHN2, PLD1, EFHC1, ST3GAL2, INSR, TP53BP2, RNF43, WWC1, EGLN3, HIVEP2, ELL, ZFHX3, GADD45A, PTK2, ARID1A, PLEC, BRD4, GREB1, PLCB1, DCBLD1, FAT1, BACH1, HLF, SH3KBP1, MBNL3,
CDH2, PLXNA2, EPB41L2, ZFP36L1, SLC43A2, SERPINE1, CDK6, TACC1, VILL, CRCP, STXBP5, RBPMS, DDIT4, GRAMD2B, HS3ST5, ARHGEF3, MGRN1, VPS13D, NHSL1, ARSG, SKI, PIM1, CAP1, PLPP3, CNKSR3,
HERPUD1, ST7, EVA1A, MBNL1, BCL9L, ADCY7, INPP1, SRC, SH3GL1, TPM4, ADGRG6, CABLES1, AC007246.3, ALB, PERP, CRIM1, RHO, H3C9P, TBC1D14, HCG20, NAV2, DENND1A, ARHGAP18, TRIB3, ZBTB38,
GRB10, GSE1, NFIC, PLIN2, SNX5, SEC14L1, FN1, ETV6, RNF157, RUNX1, KRT8, PHACTR2, ECPAS, CDCP1, ETV4, SNX9, SLC7A7, FST, DST, LINC01816, SH2D6, HPCAL1, SLC13A3, NFIA, TTYH3,
MCF2L, MAD1L1, VCAN, CTIF, TRIB1, ACTN4, PDE4D
